GO term: methylglyoxal reductase (NADPH) (acetol producing) activity
Species: Bos taurus
Database: Gene Ontology annotations
Description: Catalysis of the reaction: hydroxyacetone + NADP+ = H+ + methylglyoxal + NADPH.
Identifier: GO:1990002
Synonyms: methylglyoxal reductase (NADPH-dependent, acetol producing)
Parent terms: is a oxidoreductase activity, acting on the CH-OH group of donors, NAD or NADP as acceptor
Aspect: molecular function
Evidence codes: IEA electronic annotation; ISS sequence or structural similarity

Genes annotated directly (2):
- KCNAB2 (potassium voltage-gated channel subfamily A regulatory beta subunit 2): enables, ISS; IEA
- AKR1A1 (aldo-keto reductase family 1 member A1): enables, ISS; IEA
